Organism: Macaca mulatta
Source: Gene Ontology annotations
Aspect: molecular function
Evidence codes: IBA biological aspect of ancestor; IEA electronic annotation

Genes annotated directly (3):
- AKAP5 (A-kinase anchoring protein 5): enables, IBA; IEA
- CAP1: enables, IBA
- CAP2: enables, IBA

Genes annotated directly: enables, IEA (4):
ADCY5, ADRB2, AKAP12, CALM3

GO term: adenylate cyclase binding
Binding to an adenylate cyclase.
Identifier: GO:0008179
Synonyms: adenylyl cyclase binding
Parent terms: is a enzyme binding
